Life stage: gastrulating embryo Ce
Species: Caenorhabditis briggsae
Database: WormBase development annotations
Description: 100-290min after first cleavage at 20 Centigrade. Proliferate from 28 cells to 421  cells. Referring to the whole period of gastrulation.
Identifier: WBls:0000010
Parent terms: is a occurrent; is a C. elegans life stage occurring during gastrulation; part of proliferating embryo Ce

Genes expressed at this stage (2):
- Cbr-ges-1 (Protein CBR-GES-1): WBPaper00004994
- Cbr-hda-1 (Protein CBR-HDA-1): WBPaper00043890
